Organism: Rattus norvegicus
Source: Rat Genome Database disease ontology annotations
Evidence codes: ISO sequence orthology

Genes annotated directly (1):
- Kdm1a (lysine demethylase 1A): ISO from OMIM; ISO from ClinVar PMID:26656649

Disease: Cleft Palate, Psychomotor Retardation, and Distinctive Facial Features
Identifier: DOID:9001445
Synonyms: CPRF; PALATAL ANOMALIES-WIDELY SPACED TEETH-FACIAL DYSMORPHISM-DEVELOPMENTAL DELAY SYNDROME
Parent terms: is a cleft palate; is a Facies; is a Psychomotor Disorders; is a Craniofacial Abnormalities
